Organism: Drosophila melanogaster
Source: FlyBase gene groups

Members (5):
CG31139, oxt, rumi, shams, Xxylt

Gene group: Xylosyltransferases (XYLT)
Identifier: FBgg0001299
Parent terms: subgroup of Pentosyltransferases (PENT)
